# mmu-miR-126a-3p

Organism: Mus musculus
Source: DIANA-TarBase v9

Targets supported by HITS-CLIP (78):
Aars1, Abca1, Abcb11, Aldh5a1, Arhgap12, Armc6, Atxn7l1, Bnip2, Bzw1, Casp6, Cd302, Cplane1, Cpt1a, Cxadr, Cxcl12, Dag1, Dapk2, Dhx15, Dnttip2, F9, Fech, Gclc, Gnb1, Golph3, Hacl1,
Hectd1, Hgd, Hmgcs2, Huwe1, Iba57, Ier2, Ints7, Ints8, Ipo5, Kmt2e, Lyve1, Macroh2a1, Manea, Med1, Mical3, Msrb3, mt-Nd5, Naa35, Nars1, Ndufa2, Ngdn, Nrap, Nt5dc3, Nufip1, Pdhb,
Ppp4r3a, Prpf8, Prune2, Psmb6, Ptprf, Pzp2, Ran, Ranbp6, Rps5, Runx1t1, Ryr2, S2bpcox16, Sdha, Slc25a10, Slc40a1, Spcs1, Spty2d1, Srsf2, Stoml2, Stxbp5, Tln1, Tmem127, Tnrc6b, Trap1, Ttn,
Twf1, Zbtb4, Zfp267

Targets supported by Microarrays (126):
- Or4n4 (olfactory receptor family 4 subfamily N member 4)
- Or5ac19 (olfactory receptor family 5 subfamily AC member 19)
- Or5d46 (olfactory receptor family 5 subfamily D member 46)
- Or8b56 (olfactory receptor family 8 subfamily B member 56)
- Or5g25 (olfactory receptor family 5 subfamily G member 25)
- Or9k2b (olfactory receptor family 9 subfamily K member 2B)
- Or51l14 (olfactory receptor family 51 subfamily L member 14)
- Or14a259 (olfactory receptor family 14 subfamily A member 259)
- Or51q1c (olfactory receptor family 51 subfamily Q member 1C)
- Or8g18 (olfactory receptor family 8 subfamily G member 18)
- Crisp1 (cysteine-rich secretory protein 1)
- Or4c118 (olfactory receptor family 4 subfamily C member 118)
- Or5p64 (olfactory receptor family 5 subfamily P member 64)
- Or1e34 (olfactory receptor family 1 subfamily E member 34)
- Or5b113 (olfactory receptor family 5 subfamily B member 113)
- Adam3 (ADAM metallopeptidase domain 3)
- Or5t17 (olfactory receptor family 5 subfamily T member 17)
- Zfp735 (zinc finger protein 735)
- Or6c1 (olfactory receptor family 6 subfamily C member 1)
- Or8g23 (olfactory receptor family 8 subfamily G member 23)
- Amy1 (amylase 1, salivary)
- Or52ab4 (olfactory receptor family 52 subfamily AB member 4)
- Or5g23 (olfactory receptor family 5 subfamily G member 23)
- Vmn2r76 (vomeronasal 2, receptor 76)
- Or5ac16 (olfactory receptor family 5 subfamily AC member 16)
- Or7a36 (olfactory receptor family 7 subfamily A member 36)
- Vmn2r93 (vomeronasal 2, receptor 93)
- Or4p20 (olfactory receptor family 4 subfamily P member 20)
- Or5d38 (olfactory receptor family 5 subfamily D member 38)
- Fpr-rs6 (formyl peptide receptor, related sequence 6)
- Prl7a1 (prolactin family 7, subfamily a, member 1)
- Or8c16 (olfactory receptor family 8 subfamily C member 16)
- Or8b101 (olfactory receptor family 8 subfamily B member 101)
- Or14j10 (olfactory receptor family 14 subfamily J member 10)
- Or5h22 (olfactory receptor family 5 subfamily H member 22)
- Spam1 (sperm adhesion molecule 1)
- Or6c5c (olfactory receptor family 6 subfamily C member 5C)
- Or52n5 (olfactory receptor family 52 subfamily N member 5)
- Or5h18 (olfactory receptor family 5 subfamily H member 18)
- Krtap19-2 (keratin associated protein 19-2)
- Or4c123 (olfactory receptor family 4 subfamily C member 123)
- Or9m1b (olfactory receptor family 9 subfamily M member 1B)
- Vmn2r74 (vomeronasal 2, receptor 74)
- Serpinb3d (serine (or cysteine) peptidase inhibitor, clade B (ovalbumin), member 3D)
- Or12e10 (olfactory receptor family 12 subfamily E member 10)
- Or7e166 (olfactory receptor family 7 subfamily E member 166)
- Vmn2r96 (vomeronasal 2, receptor 96)
- Or8k23 (olfactory receptor family 8 subfamily K member 23)
- Or8k25 (olfactory receptor family 8 subfamily K member 25)
- Or2ag2b (olfactory receptor family 2 subfamily AG member 2B)
- Prl2c1 (Prolactin family 2, subfamily c, member 1)
- Prl7b1 (prolactin family 7, subfamily b, member 1)
- Or52s1 (olfactory receptor family 52 subfamily S member 1)
- Or1j15 (olfactory receptor family 1 subfamily J member 15)
- Vmn1r72 (vomeronasal 1 receptor 72)
- Zfp804b (zinc finger protein 804B)
- Usp17ld (ubiquitin specific peptidase 17-like D)
- Or4c106 (olfactory receptor family 4 subfamily C member 106)
- Or5b124 (olfactory receptor family 5 subfamily B member 124)
- Gm1527 (predicted gene 1527)
- Or6c75 (olfactory receptor family 6 subfamily C member 75)
- Or8k24 (olfactory receptor family 8 subfamily K member 24)
- Or4k6 (olfactory receptor family 4 subfamily K member 6)
- Or4p4b (olfactory receptor family 4 subfamily P member 4B)
- Or5d43 (olfactory receptor family 5 subfamily D member 43)
- Or4c116 (olfactory receptor family 4 subfamily C member 116)
- Or5g9 (olfactory receptor family 5 subfamily G member 9)
- Or14c39 (olfactory receptor family 14 subfamily C member 39)
- Or52z14 (olfactory receptor family 52 subfamily Z member 14)
- Or8b52 (olfactory receptor family 8 subfamily B member 52)
- 5530400C23Rik (RIKEN cDNA 5530400C23 gene)
- Sis (sucrase isomaltase)
- Or5ak20 (olfactory receptor family 5 subfamily AK member 20)
- Or4g7 (olfactory receptor family 4 subfamily G member 7)
- Or5j1 (olfactory receptor family 5 subfamily J member 1)
- Or4p22 (olfactory receptor family 4 subfamily P member 22)
- Or8c13 (olfactory receptor family 8 subfamily C member 13)
- Vmn2r66 (vomeronasal 2, receptor 66)
- Or8b3b (olfactory receptor family 8 subfamily B member 3B)
- Tecrl (trans-2,3-enoyl-CoA reductase-like)
- Or4c99 (olfactory receptor family 4 subfamily C member 99)
- Or14j1 (olfactory receptor family 14 subfamily J member 1)
- Or5ak24 (olfactory receptor family 5 subfamily AK member 24)
- Tas2r116 (taste receptor, type 2, member 116)
- Or7g21 (olfactory receptor family 7 subfamily G member 21)
- Or6c215 (olfactory receptor family 6 subfamily C member 215)
- Or5g26 (olfactory receptor family 5 subfamily G member 26)
- Or5j3 (olfactory receptor family 5 subfamily J member 3)
- Or4c11 (olfactory receptor family 4 subfamily C member 11)
- Or8d2b (olfactory receptor family 8 subfamily D member 2D)
- Or4f52 (olfactory receptor family 4 subfamily F member 52)
- Or8k17 (olfactory receptor family 8 subfamily K member 17)
- Or6c65 (olfactory receptor family 6 subfamily C member 65)
- Or5p79 (olfactory receptor family 5 subfamily P member 79)
- Or8g27 (olfactory receptor family 8 subfamily G member 27)
- Or4a70 (olfactory receptor family 4 subfamily A member 70)
- Or4c1 (olfactory receptor family 4 subfamily C member 1)
- Prl3d3 (prolactin family 3, subfamily d, member 3)
- Or9g20 (olfactory receptor family 9 subfamily G member 20)
- Or5m8 (olfactory receptor family 5 subfamily M member 8)
- Or13a25 (olfactory receptor family 13 subfamily A member 25)
- Or4k38 (olfactory receptor family 4 subfamily K member 38)
- Or51f2 (olfactory receptor family 51 subfamily F member 2)
- Or5b118 (olfactory receptor family 5 subfamily B member 118)
- Or7e168 (olfactory receptor family 7 subfamily E member 168)
- Or5w19 (olfactory receptor family 5 subfamily W member 19)
- Or7a41 (olfactory receptor family 7 subfamily A member 41)
- Or8k28 (olfactory receptor family 8 subfamily K member 28)
- Or5w11 (olfactory receptor family 5 subfamily W member 11)
- Or5p53 (olfactory receptor family 5 subfamily P member 53)
- Or9m2 (olfactory receptor family 9 subfamily M member 2)
- Or10ak9 (olfactory receptor family 10 subfamily AK member 9)
- Aadacl2fm1 (AADACL2 family member 1)
- Grik2 (glutamate receptor, ionotropic, kainate 2 (beta 2))
- Or6aa1 (olfactory receptor family 6 subfamily AA member 1)
- Vmn2r110 (vomeronasal 2, receptor 110)
- Or8j3c (olfactory receptor family 8 subfamily J member 3C)
- Or4p18 (olfactory receptor family 4 subfamily P member 18)
- Or7g20 (olfactory receptor family 7 subfamily G member 20)
- Zfp980 (zinc finger protein 980)
- Or4c111 (olfactory receptor family 4 subfamily C member 111)
- Or5d37 (olfactory receptor family 5 subfamily D member 37)
- Or8k32 (olfactory receptor family 8 subfamily K member 32)
- Or8g17 (olfactory receptor family 8 subfamily G member 17)
- Or13g1 (olfactory receptor family 13 subfamily G member 1)
- Or8g26 (olfactory receptor family 8 subfamily G member 26)
